Organism: Rattus norvegicus
Source: Gene Ontology annotations
Aspect: biological process
Evidence codes: IBA biological aspect of ancestor; IDA direct assay; IEA electronic annotation; IMP mutant phenotype; ISO sequence orthology

Genes annotated directly (9):
- Fcgr2a (Fc gamma receptor 2A): involved in, IMP PMID:16482158; IMP PMID:22184119
- Plscr1 (phospholipid scramblase 1): involved in, IMP PMID:18579528
- Pten (phosphatase and tensin homolog): involved in, IMP PMID:18056380
- LOC134481532 (low affinity immunoglobulin gamma Fc region receptor III): involved in, IMP PMID:16482158; IMP PMID:22184119
- Appl1 (adaptor protein, phosphotyrosine interacting with PH domain and leucine zipper 1): involved in, IEA
- Appl2 (adaptor protein, phosphotyrosine interacting with PH domain and leucine zipper 2): involved in, IEA
- Rabgef1 (RAB guanine nucleotide exchange factor 1): acts upstream of or within, ISO
- Cd47 (Cd47 molecule): involved in, IMP (part of negative regulation of immune effector process; part of negative regulation of phagocytosis; occurs in microglial cell; part of negative regulation of immune effector process; part of negative regulation of phagocytosis) PMID:21401967
- Csk (C-terminal Src kinase): involved in, IDA PMID:9325302; IBA

Further genes annotated to more specific terms (6):
Ptprc Rap1a Rapgef1 Lyn Cd226 Ptprj

GO term: regulation of Fc receptor mediated stimulatory signaling pathway
Any process that modulates the rate, frequency or extent of the Fc receptor mediated stimulatory signaling pathway..
Identifier: GO:0060368
Synonyms: regulation of Fc receptor mediated stimulatory signalling pathway
Parent terms: is a regulation of signal transduction; is a regulation of immune response
Regulates: regulates Fc receptor mediated stimulatory signaling pathway
Child terms with annotated genes: positive regulation of Fc receptor mediated stimulatory signaling pathway (7); negative regulation of Fc-gamma receptor signaling pathway involved in phagocytosis (1)
